Tmem263
Mus musculus, miEAA, miRTarBase mature

microRNAs (17):
- mmu-miR-10a-5p
- mmu-miR-10b-5p
- mmu-miR-1195
- mmu-miR-1199-5p
- mmu-miR-125a-3p
- mmu-miR-298-5p
- mmu-miR-3089-5p
- mmu-miR-3102-5p
- mmu-miR-323-5p
- mmu-miR-339-5p
- mmu-miR-344-3p
- mmu-miR-344c-3p
- mmu-miR-466q
- mmu-miR-665-3p
- mmu-miR-706
- mmu-miR-709
- mmu-miR-804
